Organism: Homo sapiens
Source: ChEA3 tissue library, liver
Content: genes co-expressed with the factor in samples of this tissue

Co-expressed genes (300):
RP11-55J15.2, PRIM2, RP11-27I1.4, RP3-465N24.5, ULK4P2, RP11-141C7.5, BMS1P4, RP11-145E5.5, DFFBP1, LMAN1L, PCBP2P1, IDI2, RP11-100G15.12, RBBP4P2, RP11-727A23.1, BEND3P1, GPR79P, HNRNPCP2, AC092798.2, ZNF705EP, CLDN34, AC010642.2, AC092835.2, RP11-403I13.4, XX-FW81066F1.2,
RPL13AP25, AC004381.8, MRPL35P3, ST3GAL1P1, FAM25A, RP11-84A14.6, TEX12, SUGT1P1, WASHC2FP, AC007228.8, AC005779.2, GCSHP3, SIGLEC22P, STRIP1, PCBP2, CTD-2547E10.6, BMS1P21, RP11-508N22.9, MIPEPP3, SPINK7, ZNRF2P2, FBP2, PTCHD3P1, H3P4, HCG22,
SLC30A5, AC213203.1, CTD-2313N18.7, RPS21P4, AC010547.9, PARGP1, SCGB1A1, RP11-23J9.6, BP-2171C21.2, SMURF2P1, RP11-157L3.6, RP11-723O4.3, FAM91A3P, HSFY2, RP11-23J9.7, AP002884.2, ENPP7P4, RPSAP41, RP5-937E21.8, CCDC179, PFN1P3, RP11-343C2.9, RP11-403I13.9, HMGB3P20, RP11-343C2.7,
RPL23AP51, RP11-697N18.3, RP11-369J21.13, RP11-475I24.9, ST13P5, RP11-407P15.1, RP11-741G21.1, VPS11, AC007389.1, CLCA4, RP11-15B24.3, CTD-2666L21.1, RP4-614O4.11, PARG, MUC22, PPP1R2P2, UBE2L2, RP11-342A23.1, RP11-69H7.2, GLUD1P6, GLUD1P3, PSMB3P2, CTD-2285G11.1, RP11-382B18.5, AC243587.1,
HMGN2P5, RPL13P6, RP11-128B16.5, FADS2B, RP11-262H14.11, IMPA1P1, CALML3, PKD1L3, RP11-123K3.4, PGBD4P3, ESRRAP2, SCAMP1, RP13-210D15.4, TSSK1B, RP11-553K23.2, OR2C3, HNRNPA1P7, MED28P7, PSPC1P1, OR5AK2, RP3-454G6.2, PFN1P6, NUS1P2, YTHDF3, CLCP1,
C3orf80, RP11-104G3.2, BMS1P7, RP11-1221G12.2, RIOX1, AL365273.1, DEFB109D, PPP1R2, RP11-77K12.5, FAM91A1, API5P2, SLC6A21P, HNRNPA1P62, FAM238A, RP11-25H11.1, RP11-330M2.4, CEP164P1, AC018735.1, RP11-346J10.2, CFAP99, CCPG1, TRIM26BP, SPTLC1P1, RP11-236F9.2, BMS1P3,
LRRC77P, RP11-505K9.4, ADRB3, ALG10, FKBP4, RP5-1065J22.4, RP11-73B2.6, RP11-212P7.1, RPL13AP7, ZP3RP, AC130709.1, OR6M3P, ANKRD7, BMS1, RP11-74C1.2, LRRC74BNL, AC023908.1, IFITM4P, OFD1P6Y, CH17-478G19.2, CASP8AP2, RP11-274B21.13, HMGN2P38, FAM25BP, RP11-98L12.2,
H3-7, RPS4XP16, RP11-885B4.2, RP11-605P22.1, FOXD3, MRPS31P4, FXYD6-FXYD2, ASB15, SAA2-SAA4, RP11-303G3.6, AC018804.6, UBXN8, BEND3P3, ZNF705A, CSPG4P11, RPL23AP53, ADAD2, RPL23AP34, OR5BK1P, RP1-37E16.12, PDZK1P1, GNRHR, CTC-312O10.2, RP11-1281K21.2, AC000095.12,
RP11-702H23.2, RP11-478C6.2, TRGV1, RP11-10G12.2, RP11-6B6.3, GJA9, RP11-206L10.8, RP4-777O23.3, C1QTNF9B, RP11-453E17.3, MT1CP, PFN1P4, CTC-490E21.12, ULK4P1, WASHC2EP, LINC00674, CC2D2B, DEFB109B, CHRNB2, HMGN2P28, ANTXRLP1, HMGN2P27, FAM238B, KIAA0040, POLDIP2,
ANKRD20A17P, CENPN, ATE1OSP, CTD-2207L17.1, RP11-403P17.5, RP11-795F19.5, RP13-228J13.10, RP11-214K3.25, RP11-574E24.3, RNF2P1, ADAM20P1, RP11-143H17.1, AC073135.8, CICP6, C5orf67, NUP210P3, RSU1P3, AC144568.4, CSNK2A3, HCG27, RP11-204M4.2, ZNF839, ZNF518A, ABHD16A, CTB-20D2.1,
LA16C-306E5.2, GLUD1P2, OR5AK1P, RP11-307N16.6, CATSPERZ, CCL27, RP11-456N14.6, MATN1, RP11-353N4.5, RP11-322E11.6, OR2A1, RP11-58C22.1, SUGT1P3, TSTD3P, RP11-402G3.3, RP11-467J12.4, MYH2, GOLGA8M, HAPSTR1, AC025263.3, LIAT1, PTMAP4, DUXAP8, RP11-1036E20.7, BMS1P2,
SVIL2P, RPL23AP11, PDE4DIPP4, SMIM2, CRNN, DYNLRB2, RP11-464D20.2, OR10J7P, NBPF5P, PGA5, OR6E1P, FDPSP7, OR5BT1P, EEF1DP2, XXBAC-BPG181B23.6, ZFP92, ERICH6, ADIPOQ, CCDC150P1, CSNK1G1, RP11-64D22.5, SEC22B, RP11-96L14.7, CD99P1, RPL23AP52

Transcription factor: PAX9 (paired box 9)
